Organism: Canis lupus familiaris
Source: Gene Ontology annotations
Aspect: biological process
Evidence codes: IEA electronic annotation

Genes annotated directly (3):
- SYT7 (synaptotagmin 7): involved in, IEA
- SYT11 (synaptotagmin 11): involved in, IEA
- ARL8B (ADP ribosylation factor like GTPase 8B): involved in, IEA

GO term: calcium ion regulated lysosome exocytosis
The process of secretion by a cell that results in the release of intracellular molecules contained within a lysosome by fusion of the vesicle with the plasma membrane of a cell, induced by a rise in cytosolic calcium-ion levels.
Identifier: GO:1990927
Parent terms: is a calcium-ion regulated exocytosis
